Relations of Homo sapiens MAP2K7 in curated interaction databases, through Pathway Commons

MAP2K7 interacts with ACSL3 (IntAct/BioGRID) [PMID 32707033]; ACSL4 (IntAct/BioGRID) [PMID 32707033]; ADAM32 (IntAct/BioGRID) [PMID 28514442]; AHSA1 (IntAct/BioGRID) [PMID 32707033]; AIP (IntAct/BioGRID) [PMID 32707033]; AK2 (IntAct/BioGRID) [PMID 32707033]; AKAP8L (IntAct/BioGRID) [PMID 32707033]; ALDH3A2 (IntAct/BioGRID) [PMID 32707033]; ALDOA (BioGRID) [PMID 26344197]; ALK (IntAct/BioGRID) [PMID 14968112]; ANAPC11 (BioGRID) [PMID 35271311]; ANTXR1 (IntAct/BioGRID) [PMID 26186194, 28514442]; ANXA5 (IntAct/BioGRID) [PMID 32707033]; ARR3 (IntAct/HPRD) [PMID 16169070]; ATF4 (IntAct/BioGRID) [PMID 21988832]; ATG16L1 (BioGRID) [PMID 30196744]; ATP1A1 (IntAct/BioGRID) [PMID 32707033]; ATP2A2 (IntAct/BioGRID) [PMID 32707033]; ATP5MF (IntAct/BioGRID) [PMID 32707033]; ATP5PD (IntAct/BioGRID) [PMID 32707033]; ATP5PO (IntAct/BioGRID) [PMID 32707033]; BCL10 (BioGRID) [PMID 17189706]; BRAF (BioGRID) [PMID 27034005, 30082909]; BRD1 (BioGRID) [PMID 31753913]; BSG (IntAct/BioGRID) [PMID 26186194, 28514442].
MAP2K7 interacts with C4BPB (IntAct/BioGRID) [PMID 26186194, 28514442]; C6orf62 (BioGRID) [PMID 33961781]; CACYBP (IntAct/BioGRID) [PMID 32707033]; CAD (IntAct/BioGRID) [PMID 32707033]; CALU (IntAct/BioGRID) [PMID 32707033]; CANX (IntAct/BioGRID) [PMID 32707033]; CCT8L2 (BioGRID) [PMID 33961781]; CDC37 (BioGRID) [PMID 33961781]; CDC5L (IntAct/BioGRID) [PMID 20467437]; CFLAR (IntAct/HPRD) [PMID 17110930]; CLEC16A (BioGRID) [PMID 36538041]; CLPB (IntAct/BioGRID) [PMID 32707033]; CNKSR1 (BIND/HPRD) [PMID 15753034]; CNP (IntAct/BioGRID) [PMID 32707033]; CPVL (IntAct/BioGRID) [PMID 32707033]; CUL3 (BioGRID) [PMID 35563538]; CYFIP2 (IntAct/BioGRID) [PMID 32707033]; DCAF7 (IntAct/BioGRID) [PMID 32707033]; DDB1 (IntAct/BioGRID) [PMID 32707033]; DLK1 (IntAct/BioGRID) [PMID 26186194, 28514442, 33961781]; DNAJB1 (IntAct/BioGRID) [PMID 32707033]; DNAJC10 (IntAct/BioGRID) [PMID 32707033]; DUSP19 (BioGRID/HPRD) [PMID 11959861, 11959862]; DUSP22 (HPRD) [PMID 12138158]; DYNC1H1 (IntAct/BioGRID) [PMID 32707033].
MAP2K7 interacts with E2F1 (BIND) [PMID 12808131]; EEF1AKMT3 (BioGRID) [PMID 33961781]; ELAVL1 (BioGRID) [PMID 19322201]; ERC1 (IntAct/BioGRID) [PMID 32707033]; ERG28 (BioGRID) [PMID 35271311]; FAM174C (BioGRID) [PMID 35271311]; FBXO6 (BioGRID) [PMID 22268729]; FCN3 (BioGRID) [PMID 33961781]; FKBP4 (IntAct/BioGRID) [PMID 32707033]; FKBP5 (IntAct/BioGRID) [PMID 32707033]; FKBP8 (IntAct/BioGRID) [PMID 32707033]; FTL (BioGRID) [PMID 33961781]; GADD45B (IntAct/BioGRID/HPRD) [PMID 14743220, 25314077]; GCN1 (IntAct/BioGRID) [PMID 32707033]; GLUD1 (IntAct/BioGRID) [PMID 32707033]; GPR182 (BioGRID) [PMID 33961781]; GSK3B (BioGRID) [PMID 26344197]; GTF3C3 (IntAct/BioGRID) [PMID 32707033]; GYPA (BioGRID) [PMID 33961781]; HAX1 (IntAct/BioGRID) [PMID 32707033]; HNRNPCL2 (BioGRID) [PMID 33961781]; HNRNPH1 (BioGRID) [PMID 26760575]; HSCB (IntAct/BioGRID) [PMID 28380382]; HSP90AA1 (IntAct/BioGRID) [PMID 22939624, 32707033]; HSP90AB1 (IntAct/BioGRID) [PMID 22939624, 32707033].
MAP2K7 interacts with HSPE1 (BioGRID) [PMID 26344197]; IL13RA2 (IntAct/BioGRID) [PMID 28514442, 33961781]; IL18BP (HPRD) [PMID 9372971]; ILKAP (BioGRID) [PMID 26344197]; ILVBL (IntAct/BioGRID) [PMID 32707033]; INS (BioGRID) [PMID 32457219]; JUN (BioGRID) [PMID 13130464]; KIAA1549 (BioGRID) [PMID 27034005, 30082909]; LAMP3 (IntAct/BioGRID) [PMID 28514442, 33961781]; LONP1 (IntAct/BioGRID) [PMID 32707033]; LPCAT1 (IntAct/BioGRID) [PMID 32707033]; LPXN (IntAct/BioGRID) [PMID 21988832]; LRP1 (IntAct/BioGRID) [PMID 28514442]; LRRK2 (IntAct/BioGRID) [PMID 19302196, 20067578, 31046837]; LTN1 (BioGRID) [PMID 29540532]; MAP1B (IntAct/BioGRID) [PMID 32707033]; MAP2K1 (HPRD) [PMID 17110930]; MAP2K4 (BioGRID/HPRD) [PMID 13130464, 14504284]; MAP3K1 (BIND/IntAct/BioGRID) [PMID 10969079, 14500727, 15866172, 17110930]; MAP3K11 (BIND/BioGRID/HPRD) [PMID 10187804, 15001580]; MAP3K12 (BioGRID/HPRD) [PMID 10187804]; MAP3K13 (BioGRID) [PMID 11726277]; MAP3K2 (BIND/BioGRID) [PMID 10713157, 12659851, 24975362]; MAP3K20 (BioGRID/HPRD) [PMID 11836244, 15465036]; MAP3K3 (BioGRID) [PMID 24975362].
MAP2K7 interacts with MAP3K4 (BioGRID) [PMID 15866172]; MAP3K5 (IntAct/BioGRID/HPRD) [PMID 11959862, 17110930]; MAP3K7 (IntAct/BioGRID/HPRD) [PMID 17110930, 17709393, 18286207, 25241761]; MAPK1 (BioGRID) [PMID 7499408, 15192046, 16533805]; MAPK14 (BioGRID) [PMID 9207092]; MAPK8 (BIND/IntAct/BioGRID/HPRD) [PMID 9207092, 10506143, 10713157, 12659851, 12821118, 13130464 and 9 more]; MAPK8IP1 (IntAct/BioGRID/HPRD) [PMID 10490659, 16840345, 18286207]; MAPK8IP2 (BioGRID/HPRD) [PMID 10490659, 10756100]; MAPK8IP3 (BioGRID/HPRD) [PMID 10629060, 12189133, 32427938]; MAPK9 (BioGRID/HPRD) [PMID 11062067, 12821118, 14504284, 16533805, 28753655]; MAPT (BioGRID) [PMID 9614189]; MAX (BIND) [PMID 12808131]; MMS19 (IntAct/BioGRID) [PMID 32707033]; MOCS2 (BioGRID) [PMID 35271311]; MRPL16 (IntAct/BioGRID) [PMID 32707033]; MRPL49 (IntAct/BioGRID) [PMID 32707033]; MRPS23 (IntAct/BioGRID) [PMID 32707033]; MTR (IntAct/BioGRID) [PMID 32707033]; MYC (BIND) [PMID 12808131]; NDUFA4 (IntAct/BioGRID) [PMID 32707033]; NDUFS3 (IntAct/BioGRID) [PMID 32707033]; NPAS1 (BioGRID) [PMID 33961781]; NPM1 (IntAct) [PMID 14968112]; NRAS (BioGRID) [PMID 7499408]; NUP188 (IntAct/BioGRID) [PMID 32707033].
MAP2K7 interacts with PCDHB6 (BioGRID) [PMID 33961781]; PCDHGA5 (IntAct/BioGRID) [PMID 28514442]; PDLIM7 (BioGRID) [PMID 35271311]; PFDN6 (IntAct/BioGRID) [PMID 32707033]; PFKL (IntAct/BioGRID) [PMID 32707033]; PGRMC1 (IntAct/BioGRID) [PMID 31067491, 32707033]; PIK3R1 (IntAct) [PMID 25284480]; PIPSL (BioGRID) [PMID 33961781]; PLEKHA4 (BioGRID) [PMID 31091453]; POLR2E (IntAct/BioGRID) [PMID 32707033]; PPP1R15A (IntAct) [PMID 29109149]; PPP3CA (BioGRID) [PMID 33961781]; PPP3R2 (BioGRID) [PMID 33961781]; PRKCSH (IntAct/BioGRID) [PMID 32707033]; PRKDC (IntAct/BioGRID) [PMID 32707033]; PRKN (BioGRID) [PMID 35256949]; PRMT5 (IntAct/BioGRID) [PMID 32707033]; PROZ (IntAct/BioGRID) [PMID 28514442, 33961781]; PTGES3 (IntAct/BioGRID) [PMID 32707033]; RAB5C (IntAct/BioGRID) [PMID 32707033]; RAB7A (IntAct/BioGRID) [PMID 32707033]; RANBP2 (BioGRID) [PMID 26364603]; RCN2 (IntAct/BioGRID) [PMID 32707033]; RPL30 (IntAct/BioGRID) [PMID 21988832]; RPS6KA1 (BioGRID) [PMID 31678930].
MAP2K7 interacts with RPS6KA2 (BioGRID) [PMID 31678930]; RTCB (IntAct/BioGRID) [PMID 32707033]; SDF2L1 (IntAct/BioGRID) [PMID 32707033]; SDHB (IntAct/BioGRID) [PMID 32707033]; SEC16A (IntAct/BioGRID) [PMID 32707033]; SEC22B (IntAct/BioGRID) [PMID 32707033]; SFN (IntAct) [PMID 36931259]; SH3RF1 (HPRD) [PMID 14504284]; SH3RF3 (BioGRID) [PMID 32427938]; SLC1A5 (IntAct/BioGRID) [PMID 32707033]; SLC39A7 (BioGRID) [PMID 33961781]; SNW1 (IntAct/BioGRID) [PMID 20467437]; SP100 (BioGRID) [PMID 31753913]; SPACA1 (IntAct/BioGRID) [PMID 26186194, 28514442, 33961781]; ST13 (IntAct/BioGRID) [PMID 32707033]; STIP1 (BioGRID) [PMID 33239621]; STUB1 (IntAct/BioGRID) [PMID 32707033]; SUGT1 (IntAct/BioGRID) [PMID 32707033]; TAB1 (IntAct/HPRD) [PMID 18286207]; TACR3 (BioGRID) [PMID 33961781]; TAF1 (BIND) [PMID 12808131]; TAF10 (BIND) [PMID 12659851]; TIPARP (BioGRID) [PMID 35439318]; TNFAIP8L1 (BioGRID) [PMID 33713358]; TPCN2 (IntAct/BioGRID) [PMID 28514442, 33961781].
MAP2K7 interacts with TRABD (IntAct/BioGRID) [PMID 32707033]; TRAF6 (HPRD) [PMID 16313339]; TRAV20 (BioGRID) [PMID 33961781]; TRIB1 (HPRD) [PMID 15299019]; TRIB3 (IntAct) [PMID 15299019]; TRIM67 (BioGRID) [PMID 36215168]; TUBG1 (IntAct/BioGRID) [PMID 32707033]; UBR5 (IntAct/BioGRID) [PMID 32707033]; UGGT2 (BioGRID) [PMID 33961781]; VRK2 (IntAct/BioGRID/HPRD) [PMID 18286207]; VSIG4 (IntAct/BioGRID) [PMID 26186194, 28514442]; WDR6 (BioGRID) [PMID 19910486]; XPO1 (IntAct/BioGRID) [PMID 26673895, 32707033]; YTHDF2 (IntAct/BioGRID) [PMID 32707033]; YWHAE (IntAct) [PMID 36931259]; ZDHHC17 (BioGRID) [PMID 31938047].